Organism: Homo sapiens
Source: DISEASES (Jensen lab), knowledge channel; confidence from 1 to 5

Genes annotated directly: confidence 5, MedlinePlus (36):
- FGFR2 (fibroblast growth factor receptor 2)
- ZFHX3 (zinc finger homeobox 3)
- ITGA6 (integrin subunit alpha 6)
- EHBP1 (EH domain binding protein 1)
- WT1 (WT1 transcription factor)
- ELAC2 (elaC ribonuclease Z 2)
- PCNT (pericentrin)
- PLXNB1 (plexin B1)
- MED12 (mediator complex subunit 12)
- HNF1B (HNF1 homeobox B)
- PTEN (phosphatase and tensin homolog)
- EP300 (EP300 lysine acetyltransferase)
- CD82 (CD82 molecule)
- BRCA1 (BRCA1 DNA repair associated)
- KLF6 (KLF transcription factor 6)
- SRD5A2 (steroid 5 alpha-reductase 2)
- MSMB (microseminoprotein beta)
- HOXB13 (homeobox B13)
- LRP2 (LDL receptor related protein 2)
- STAT3 (signal transducer and activator of transcription 3)
- FGFR4 (fibroblast growth factor receptor 4)
- MSR1 (macrophage scavenger receptor 1)
- AR (androgen receptor)
- RNASEL (ribonuclease L)
- TGFBR1 (transforming growth factor beta receptor 1)
- CHEK2 (checkpoint kinase 2)
- GNMT (glycine N-methyltransferase)
- CDH1 (cadherin 1)
- EZH2 (enhancer of zeste 2 polycomb repressive complex 2 subunit)
- MXI1 (MAX interactor 1, dimerization protein)
- BRCA2 (BRCA2 DNA repair associated)
- WRN (WRN RecQ like helicase)
- MAD1L1 (mitotic arrest deficient 1 like 1)
- EPHB2 (EPH receptor B2)
- IGF2 (insulin like growth factor 2)
- NBN (nibrin)

Term: prostate cancer
A male reproductive organ cancer that is located in the prostate.
Identifier: DOID:10283
Synonyms: cancer of prostate; cancer of the prostate; malignant tumor of prostate; malignant tumor of the prostate; prostate cancers; prostatic cancer
Parent terms: is a male reproductive organ cancer; is a Prostatic Neoplasms
